# DDIT3 (DNA damage inducible transcript 3)

Organism: Homo sapiens
Source: ChEA3 tissue library, heart
Content: genes co-expressed with the factor in samples of this tissue

Co-expressed genes (299):
HSPA5, LURAP1L, SESN2, NGF, TRIB3, ANXA1, SLC3A2, ARHGEF2, FGF2, GDF15, MSC, ASB1, STC2, CMKLR2, ERN1, IL1A, CDKN1A, GDNF, SLFN5, TRIM25, MICAL2, TNFRSF10B, TCEA1, SLC7A11, IGFBP1,
MAP1LC3B, CEBPG, WARS1, CCK, FAM24B, SLC7A5, RP11-564D11.3, RTN4, GTPBP2, LRRN4CL, ADM2, PAPPA2, ERFE, SGTB, CSGALNACT2, SERPINE1, SYT1, MYH9, PPP1R15A, XPC, SPSB1, SARS1, CTD-3199J23.6, FYN, TBX19,
CDC42EP2, MYC, LRRC71, CHIC2, NRBF2, RAB39B, CFAP300, LAMP3, BUD31, IL1B, HSPA13, SBDSP1, ASNSP1, AC098614.2, PPP1R18, HERPUD1, RXFP4, TNFRSF12A, SEPHS2, MAFF, ISCA1P4, DKK1, TMIE, MED10, YY2,
GCKR, AFAP1, SERPINB8, THEM5, DDR2, PTX3, JOSD1, TPBG, MT2A, RPL13AP20, ABCA1, SERINC2, FOXL2, UBE2Z, NMI, FRMD6, TMEM267, PVR, CARS1, SRXN1, FAM167A, SWI5, RND3, FOSL1, SH3RF1,
DAGLB, RP11-163O19.8, ANGPTL4, RP11-339B21.8, AXL, RNF187, BCL10, H2AJ, CLCF1, IFI16, PNLDC1, TIGD6, TICAM1, EDA2R, PHLDA1, GARS1, RP11-443P15.2, MTHFD2, CCN2, ANKRA2, PI4K2A, C22orf23, TNFAIP6, EAPP, GADD45A,
IL24, STX5, ABHD4, SLC23A3, ELL, PIGV, PPARD, KLHDC7B, CA5BP1, AC004231.7, CFAP184, CCN1, EPHA2, QSOX1, RALA, FST, OSCAR, PLK3, GSDME, CDC42EP1, PXDC1, PXDN, DMGDH, KMT5A, MOCOS,
SPATA9, FIBIN, BEST1, TXN, TNFRSF10D, SLC29A3, RAB43P1, ESYT1, EMC7, TULP3, PRR15, CYP24A1, ATG13, CD44, OR2W3, BDNF, RPL9P29, RAB36, COMT, SDHDP6, ITGA2, OSER1, RP11-1166P10.1, EDEM1, XPO6,
TMEM179B, PTP4A1, DCTD, ATP6V1E2, IGF2R, TSSK6, ULBP1, FBN1, ITGAE, GCLM, RRM2B, ALCAM, SLC1A5, SLC35B3, RPLP1P6, YARS1, PTPRH, RRAS2, ETHE1, EXT1, DDB2, CIDECP1, RUSC2, EIF2S2, RAP1GDS1,
GPRC5A, RNF181, TOR1A, ELOVL1, BFAR, MEPCE, ALG2, ALG5, CBLN3, C2orf76, NIPAL3, SH3BGRL3, TXNRD1, SACK1G, AGA, LOXL2, SIRT7, FAF2, ATP8B1, SGPP1, ADPRM, ASPHD2, XBP1, LINC00933, MBOAT7,
KATNA1, IGFBP3, S100A11, TAF13, MAP1LC3B2, TRPA1, KRT33B, MYL12B, E2F7, SERPINA9, C8orf76, SFT2D1, NR1D1, XPOT, FAS, KCTD16, TBC1D23, SLC31A1, CNOT6LP1, TMEM217, HMGB1P31, MYL5, RNF6, ADAMTS1, ZFYVE1,
RNF41, ZBED11, CKLF, ACVR1, IFNWP19, IFT57, SPAG1, FBLL1, SLC35H1, DLX1, KISS1, SRPRA, FNBP1, STX1A, PAWR, CFAP157, RP11-310H4.6, SPRED3, AP2S1, SEC63, GGN, TPRA1, SMKR1, RGMB, TMEM115,
MED31, ADK, ANKRD26P1, C9orf43, NDEL1, NHLH1, PNMA2, TRIAP1, EMP3, RBCK1, ANXA2, CFAP53, APTX, VPS26A, TES, NAGK, SEC11C, TGIF1, CTD-2228K2.1, ARPC3, C14orf119, PLAC8L1, PNO1, DDX27
